Organism: Homo sapiens
Source: Harmonizome dataset GeneSigDB Published Gene Signatures
Set type: PubMedID
Association: gene-PubMedID associations by PubMedID of publication reporting gene signature
Measurement: association by data aggregation

Genes (50):
ACTN2, EBI3, PIK3CD, TNFAIP3, ZFP36L1, HLA-DRB1, ATP1A1, FCGR2B, HLA-DQA1, ACTG2, GATM, LRRFIP1, PRKCD, NFKB1, IL2RG, VASP, LOX, HLA-DRA, HLA-DPA1, UBE2L3, LTA, LYN, HLA-DQB1, CTSH, PLA2G1B,
ACTG1, BCL2A1, CBX5, MYD88, ARF6, BCL2L1, BTG1, LCP1, RGS1, DOCK2, ABCC1, LIPA, RAP1A, CTNNB1, POLD4, BIRC3, RPS6KA1, HLA-DMA, MAPK10, IGBP1, ACTB, RPL27, HLA-DPB1, MLH1, DUSP2

Gene list: 12925741-Figure10
Study: PMID:12925741
Link: http://genesigdb.org/genesigdb/signaturedetail.jsp?signatureId=12925741-Figure10
